Organism: Homo sapiens
Source: GenCC gene-disease validity submissions

Genes (1):
- PSMB1 (proteasome 20S subunit beta 1): limited (autosomal recessive, Ambry Genetics); limited (unknown, Labcorp Genetics (formerly Invitae)) PMID:32129449

Disease: neurodevelopmental disorder with microcephaly, hypotonia, and absent language
Identifier: MONDO:0859287
